FMN biosynthetic process
Homo sapiens, Gene Ontology annotations

The chemical reactions and pathways resulting in the formation of FMN, the oxidized form of flavin mononucleotide (riboflavin 5'-(dihydrogen phosphate)), which acts as a coenzyme for a number of oxidative enzymes including NADH dehydrogenase.

Identifier: GO:0009398
Synonyms: FMN anabolism; FMN biosynthesis; FMN formation; FMN synthesis
Parent terms: is a ribonucleoside monophosphate biosynthetic process; is a ribonucleotide biosynthetic process; is a flavin-containing compound biosynthetic process; is a FMN metabolic process
Aspect: biological process
Evidence codes: IBA biological aspect of ancestor; IEA electronic annotation

Genes annotated directly (1):
- RFK (riboflavin kinase): involved in, IEA; IBA
